GO term: adenylate cyclase activator activity
Species: Bos taurus
Database: Gene Ontology annotations
Description: Binds to and increases the activity of adenylate cyclase.
Identifier: GO:0010856
Parent terms: is a cyclase activator activity; is a adenylate cyclase regulator activity
Aspect: molecular function
Evidence codes: IEA electronic annotation; ISS sequence or structural similarity

Genes annotated directly (3):
- GNAS (GNAS complex locus): enables, IEA; ISS
- RAF1 (Raf-1 proto-oncogene, serine/threonine kinase): enables, IEA
- CALM2 (calmodulin 2): enables, IEA
